GO term: zygotic specification of dorsal/ventral axis
Species: Mus musculus
Database: Gene Ontology annotations
Description: The specification of the dorsal/ventral axis of the embryo, through the products of genes expressed in the zygote.
Identifier: GO:0007352
Parent terms: is a embryonic axis specification; is a dorsal/ventral axis specification
Aspect: biological process
Evidence codes: IEA electronic annotation; ISO sequence orthology

Genes annotated directly (2):
- Smad2 (SMAD family member 2): involved in, IEA; ISO
- Smad6 (SMAD family member 6): involved in, IEA; ISO
